N6-Cyclopentyladenosine
Homo sapiens, Probes & Drugs

Targets (12):
- ADORA1 (adenosine A1 receptor): agonist; biochemical pActivity 7.95; cellular pActivity 8.6
- ADORA2A (adenosine A2a receptor): biochemical pActivity 5.66
- ADORA2B (adenosine A2b receptor): agonist; biochemical pActivity 4.6; cellular pActivity 6.02
- ADORA3 (adenosine A3 receptor): agonist; biochemical pActivity 7.2; cellular pActivity 6.55
- AMPC: biochemical pActivity 4.0
- ERMC: biochemical pActivity 4.2
- ERMC': biochemical pActivity 4.1
- GAA (alpha glucosidase): biochemical pActivity 5.2
- HTT (huntingtin): biochemical pActivity 5.55
- RXFP1 (relaxin family peptide receptor 1): biochemical pActivity 4.85
- SIGMAR1 (sigma receptor chaperone 1): biochemical pActivity 5.58
- SLC29A1 (solute carrier family 29 member 1 (Augustine blood group)): biochemical pActivity 5.96
